# Lafutidine H2-Antihistamine Action

Organism: Homo sapiens
Source: PathWhiz, Enrichment Map gene sets

Genes (10):
- ATP4A (ATPase H+/K+ transporting subunit alpha)
- ATP4B (ATPase H+/K+ transporting subunit beta)
- CA1 (carbonic anhydrase 1)
- CCKBR (cholecystokinin B receptor)
- CHRM3 (cholinergic receptor muscarinic 3)
- CLIC2 (CLIC family member 2)
- GAST (gastrin)
- HRH2 (histamine receptor H2)
- SST (somatostatin)
- SSTR4 (somatostatin receptor 4)

Identifier: PW051946
